Organism: Mus musculus
Source: miEAA, GO Annotations indirect mature

microRNAs (2):
- mmu-miR-297a-5p
- mmu-miR-15a-5p

microRNA set: regulation of microglial cell migration (GO:1904139)
